Organism: Mus musculus
Source: miEAA, miRWalk GO mature

microRNAs (8):
mmu-miR-106a-5p, mmu-miR-124-3p, mmu-miR-181a-5p, mmu-miR-19b-3p, mmu-miR-20b-5p, mmu-miR-7b-5p, mmu-miR-9-5p, mmu-miR-92a-3p

microRNA set: GO0043508 negative regulation of jun kinase activity
